Organism: Mus musculus
Source: Mouse Genome Informatics, Mammalian Phenotype annotations of single-gene genotypes

Genes whose perturbation gives this phenotype (1):
- Tox2 (TOX high mobility group box family member 2): Tox2<em1Cdon>/Tox2<em1Cdon> PMID:31732165

Phenotype: abnormal T follicular helper cell differentiation
atypical production of or inability to produce the CD4-positive, CXCR5-positive, CCR7-negative alpha-beta T cells located in follicles of secondary lymph nodes that expresses high levels of BCL-6, ICOS and PD1 and stimulate follicular B cells to undergo class-switching and antibody production
Identifier: MP:0010188
Parent terms: is a abnormal CD4-positive T cell differentiation; is a abnormal T follicular helper cell morphology
